Organism: Homo sapiens
Source: miEAA, miRPathDB GO Cellular component mature

microRNAs (1):
hsa-miR-6878-5p

microRNA set: integral component of presynaptic membrane
